Organism: Rattus norvegicus
Source: Gene Ontology annotations
Aspect: biological process
Evidence codes: ISO sequence orthology; ISS sequence or structural similarity

Genes annotated directly (1):
- Atp5if1 (ATP synthase inhibitory factor subunit 1): involved in, ISS; ISO

GO term: negative regulation of mitochondrial ATP synthesis coupled proton transport
Any process that stops, prevents or reduces the frequency, rate or extent of mitochondrial ATP synthesis coupled proton transport.
Identifier: GO:1905707
Parent terms: is a regulation of mitochondrial ATP synthesis coupled proton transport; is a negative regulation of ATP biosynthetic process
Regulates: negatively regulates proton motive force-driven mitochondrial ATP synthesis
